Oral Manifestations
Homo sapiens, DisGeNET, all sources

UMLS: C0029166
Class: Sign or Symptom

Score below 0.1, mostly text-mined (7):
BRAF, GUSB, MBL2, TNF, VDR, OFD1, NOD2
